Organism: Homo sapiens
Source: Enrichr library Elsevier Pathway Collection
Set type: genes taking part in a curated pathway
Resource: http://www.transgene.ru/disease-pathways/

Genes (41):
CCL11, CEBPA, CEBPB, CHUK, FOXA2, FOXA3, IKBKB, IKBKE, IL13, IL13RA1, IL13RA2, IL4, IL4R, IRAK1, IRAK4, JAK1, JAK2, LGALS3, MAP3K14, MAP3K7, MUC5AC, MYD88, NFKBIA, NGF, NGFR,
NOTCH1, RBPJ, SCGB1A1, SFTPB, SOX2, SP1, SPDEF, STAT6, TICAM1, TICAM2, TIRAP, TLR4, TRADD, TRAF2, TRAF6, TYK2

Gene list: Club-Cell Role in Asthma
